Organism: Mus musculus
Source: UniBind robust binding sites (part 2 of 7)
Method: ChIP-seq peaks with a well-placed motif match, within 1000 bases of a transcription start site; from most of the collection's experiments

Genes with a site, most supported first, continued:
Sh3glb2, Slc25a25, Rabepk, Mrrf, Rbm18, Zbtb6, ENSMUSG00000108210, Marchf7, Rbms1, Cwc22, Nup35, Ssrp1, Mtch2, Celf1, Hsd17b12, Nat10, Arl14ep, Lin7c, Cdin1, Gm13977, Vps18, Gm28042, ENSMUSG00000087458, Jmjd7, Tubgcp4,
Pdia3, Catsper2, Serf2, Wdr76, Mfap1a, Galk2, Fam227b, Rassf2, Shld1, Tasp1, Naa20, H13, Pdrg1, Mapre1, Rpn2, Mroh8, Zmynd8, Spata2, Ube2v1, Gm14321, Atp5f1e, Osbpl2, Zmat3, Atp11b, Jade1,
Serp1, Eif2a, Mir8120, Ift80, Smc4, Plrg1, ENSMUSG00000093390, Pbxip1, Mindy1, Pex11b, Gm42957, Rnf115, Polr3c, Sec22b, Gm15999, Sike1, Lrif1, Sass6, Trmt13, Rwdd3, Snora24, ENSMUSG00000104960, Ube2d3, 4930539J05Rik, Ubxn2b,
Tmem67, Ripk2, Parail, Ccnc, Tstd3, Fbxl4, Dnaja1, Mir207, Dcaf12, Pigo, Tbc1d2, Rnf20, Slc31a1, Fkbp15, Snapc3, Klhl9, Gm26566, Mysm1, ENSMUSG00000086251, Leprot, Pars2, Czib, Spata6, Nasp, Zfp69,
Smap2, Meaf6, Gm12932, Gmeb1, Pigv, Cdc42, Tmco4, Park7, Zbtb48, Nol9, Tas1r1, Gatad1, Krit1, Ankib1, Ptpn12, ENSMUSG00000106269, Chpf2, Nub1, Prkag2, Eif2b4, Snx17, Slbp, ENSMUSG00000106834, Trmt44, Zbtb49,
Lyar, Bod1l, Dhx15, 9230114K14Rik, Tmem165, Cep135, Cenpc1, G3bp2, Dr1, Coro1c, Gm42797, Gltp, Rfc5, ENSMUSG00000086075, Ift81, Kdm2b, Tmed2, Ubc, Gm10382, Asl, Crcp, Rcc1l, B230377A18Rik, Rfc2, Tmem120a,
Polr2j, Fis1, Dnaaf5, ENSMUSG00000086873, Ints1, Mafk, Fbxl18, Ints15, Gm42501, Mtif3, Phf14, Zfp800, Slc37a3, Adck2, Agk, Trbv1, Gm38276, Zfp398, Zfp746, Ccdc126, Gars1, Avl9, Nt5c3, Vmn1r4, Tigd2,
Rnf103, Immt, Gm44771, Mrpl53, ENSMUSG00000087578, Gmcl1, Gm44036, Ogg1, Gm15492, Vhl, Sec13, Zfand4, Bcl2l13, Mrpl51, Ncapd2, ENSMUSG00000030337, H2aj, ENSMUSG00000105415, Ccdc91, ENSMUSG00000072660, Ergic2, 4732416N19Rik, Ipo8, 2610017A05Rik, Amn1,
Hspbp1, Zfp628, Zfp28, Zfp110, Zfp446, Dhx34, Ap2s1, Ccdc61, Trappc6a, Bloc1s3, Nectin2, Gm44659, Zfp235, Irgq, Gm53033, Gsk3a, Sertad1, Akt2, Zfp59, Supt5, Paf1, Med29, Zfp84, Fxyd5, ENSMUSG00000093153,
Nudt19, ENSMUSG00000097509, 1600014C10Rik, Vrk3, Zfp473, Ap2a1, Zdhhc13, Fancf, Mef2a, Pex11a, Wdr93, Vps33b, Ramac, Gm45845, Btbd1, Coa4, Gm44545, Arap1, Taf10, Snora3, Gm23100, Wee1, Ctr9, Ino80e, Hirip3,
Zfp768, Setd1a, Kat8, Zfp696, Rusf1, Sec23ip, Gm44672, Phrf1, Cttn, Trappc5, Gm45231, Gm7461, Gm6410, Ing1, Ankrd10, Mir7238, Gm21769, 6820431F20Rik, Tacc1, Plpp5, Fnta, Erlin2, Rab11fip1, Gm29243, Tnks,
ENSMUSG00000054247, Ufsp2, Cfap96, Cfap97, Acsl1, Cenpu, Rwdd4a, Trappc11, Sugp1, Mau2, Uba52, Mast3, Mcm5, Tmem184c, Tbc1d9, ENSMUSG00000074228, Ddx39a, Rnaseh2a, Dnaja2, Adcy7, Cbfb, Slc7a6os, Prmt7, Wwp2, Ap1g1,
Cmtr2, Cog4, Sf3b3, Ddx19a, Dynlrb2, Hsbp1, Cox4i1, Emc8, Gm27021, Map1lc3b, Coa6, Cep295, Zfp560, ENSMUSG00000110910, Zfp846, Raver1, ENSMUSG00000086016, ENSMUSG00000111497, Septin7, Aplp2, Ddx25, Pus3, Stt3a, Gm26787, Ccdc15,
Bud13, Usp28, Pts, Gm47077, Pstpip1, Cox5a, Fam219b, ENSMUSG00000097445, Arid3b, Lrrc49, Plekho2, Ciao2a, Rps27l, Atp1b3, ENSMUSG00000056418, Rasa2, Pxylp1, Nck1, ENSMUSG00000102324, Traip, Usp4, Qars1, Scn11a, 1700020M21Rik, Higd1a,
ENSMUSG00000111079, Lztfl1, Usp9x, Usp11, Slc25a5, Ndufa1, Rnf113a1, Thoc2, Xiap, Ikbkg, G6pdx, Abcb7, Pgk1, Bclaf3, Zrsr2, Msl3, Hccs, Gm15246, Lypla1, Gm37988, Rb1cc1, ENSMUSG00000090031, Rrs1, Terf1, D030040B21Rik,
Tram2, Gm28287, Prim2, 1700001G17Rik, Uggt1, Tsga10, Gm26805, Bivm, Wdr75, Hibch, Coq10b, ENSMUSG00000103030, Gm37760, Stradb, Trak2, Nop58, Wdr12, Abi2, Rpe, Lancl1, ENSMUSG00000093843, Rpl37a, Gm29358, Zfp142, Bcs1l,
Rnf25, Stk36, Cnppd1, Gm28199, Slc35f5, Ubxn4, Eif2d, Ptprv, Ivns1abp, ENSMUSG00000100954, Qsox1, Tiprl, Pou2f1, Gm26665, Tmco1, Sdccag8, Sccpdh, Mia3, Iars2, Gm37785, Rps6kc1, Flvcr1, Lrp11, Tab2, Tnfaip3,
Sgk1, Rps12, Gm23130, Med23, ENSMUSG00000097742, Slc60a2a, Afg1l, Atg5, Hace1, Gcc2, Ccdc138, ENSMUSG00000045391, Ado, Lss, Itgb2, Rrp1, Klf16, Ap3d1, Timm13, Zbtb7a, AU041133, Zfp938, Gm4924, Tcp11l2, Ric8b,
Fbxo7, ENSMUSG00000097692, ENSMUSG00000054027, Tbc1d15, ENSMUSG00000112402, Mirlet7i, ENSMUSG00000112237, Nabp2, Rps26, Cdk2, Patz1, Xbp1, Ppia, Gm24000, Rab1a, Commd1, Commd1b, Ahsa2, 1700030C12Rik, Gm47279, Sptbn1, Acyp2, Pank3, Hnrnph1, Rad50,
Lyrm7, Mfap3, Fam114a2, Srebf1, Top3a, Smcr8, Tmem11, Aldh3a2, Ubb, ENSMUSG00000087120, Zkscan6, Stx8, Cfap52, Borcs6, ENSMUSG00000072809, 2810408A11Rik, Neurl4, Phf23, Bacc1, Med11, Haspin, 1700016P03Rik, Mir132, Mir212, Inpp5k,
Blmh, Traf4, Poldip2, Vma12, Ift20, Tnfaip1, Ccnq, Wsb1, ENSMUSG00000084969, 5730455P16Rik, Psmd11, ENSMUSG00000096205, Mrps23, Spag9, Snf8, Ube2z, Nfe2l1, Kpnb1, ENSMUSG00000085586, ENSMUSG00000093004, Snora21, Rpl23, Rara, Stat5a, Stat3,
Coasy, Psmc3ip, 4930417O22Rik, Itga2b, Nmt1, ENSMUSG00000106014, Kansl1, Smarcd2, Icam2, Snord104, Gm22711, ENSMUSG00000105884, Arsg, Slc16a6, Nt5c, Caskin2, Unk, Fbf1, Sgsh, Slc26a11, Aatk, Slc38a10, ENSMUSG00000085636, Mcrip1, Aspscr1,
Cenpx, Lrrc45, Itsn2, Gm3625, Ddx1, Trappc12, Ccdc71l, Dnajb9, Mir5627, Scfd1, Hectd1, Prorp, Ppp2r3c, Klhl28, Togaram1, Trmt5, Slc38a6, Ppp2r5e, Wdr89, Plekhg3, Mir5135, Ahsa1, Vipas39, ENSMUSG00000106561, Hsp90aa1,
Pacs2, Gdi2, Net1, Yae1d1, Gm48778, Zfp184, Gm11280, H1f2, Acot13, Tdp2, E2f3, Wrnip1, ENSMUSG00000114732, Txndc5, ENSMUSG00000114638, Eef1e1, Ranbp9, Mcur1, Cap2, ENSMUSG00000114752, Ptdss1, Mterf3, Zfp748, 9430065F17Rik, Zfp825,
Gm49763, ENSMUSG00000089827, Fam151b, Iqgap2, Poc5, Fcho2, Gtf2h2, Ccdc125, Kdg4, Pik3r1, Pde4d, Mir1904, Itga1, Gm49395, Rpp14, Fhit, Top2b, Gm48163, Mrps16, Usp54, ENSMUSG00000099966, Samd8, Ppif, Arf4, ENSMUSG00000090861,
Bap1, Phf7, Ankrd28, Gnpnat1, Mettl17, Dad1, Abhd4, Ngdn, Thtpa, Psme1, Rnf31, Psme2, Zmym5, 2410022M11Rik, Hmbox1, Ints9, ENSMUSG00000114621, Akap11, Diaph3, ENSMUSG00000088971, Cln5, Spry2, Rimoc1, Gm2093, Rictor,
Rai14, 4930556M19Rik, Spag1, Zfp706, Gm26766, Klf10, Ebag9, 9130401M01Rik, Tyw2, ENSMUSG00000116289, Zc3h3, Gfus, Scrt1, Cpsf1, Tab1, Gm49512, Adsl, Ep300, ENSMUSG00000080527, ENSMUSG00000103520, Polr3h, Poldip3, Rnu12, Tubgcp6, Pus7l,
Irak4, Ano6, ENSMUSG00000097643, Nckap5l, Smarcd1, Cers5, Myg1, Zfp385a, Zfp263, Naa60, Gm20695, Trap1, Pam16, Glyr1, Ubn1, Cpped1, Mapk1, Hira, Mrpl40, Parl, Map3k13, 1300002E11Rik, Eif4a2, Opa1, Pigx,
Cep19, Nrros, Wdr53, Fbxo45, Snx4, Atp6v1a, Rmp64, Cip2a, Dzip3, Gbe1, Gm49604, Scaf4, Urb1, Synj1, Il10rb, Smim11, Psmg1, Gm21926, Scaf8, Arid1b, Synj2, Prkn, Pacrg, ENSMUSG00000085705, Zfp229,
Zfp994, Zfp945, Zfp213, Zfp13, Zfp598, Rps2, Snora64, Snora78, ENSMUSG00000090101, Mettl26, Pigq, ENSMUSG00000118107, Kifc5b, Srsf3, Gm16196, BC004004, Rasal3, D17H6S53E, Gm20522, Dhx16, Mrps18b, Ppp1r10, Cd2ap, Cdc5l, B230354K17Rik,
Mrps10, Treml2, Dpp9, Dus3l, Clpp, Gtf2f1, ENSMUSG00000109739, Ralbp1, Ddx11, Smchd1, Ndc80, Mettl4-ps1, Cebpz, Ndufaf7, Rmdn2, Eml4, Rhoq, Fbxo11, Mkx, ENSMUSG00000117356, Rnf138, Mapre2, Zfp397, Iws1, Mir6361,
Slc35a4, Apbb3, Hars1, Hars2, Pcdhgc3, Hdac3, Rell2, Spry4, ENSMUSG00000118257, Chmp1b, Gm50169, Mppe1, Tcf4, Zfp236, Gm10524, Ppp6r3, Rin1, Znrd2, Gm50387, Gm37376, Malat1, Znhit2, Cdca5, Zfpl1, Uqcc3,
A430093F15Rik, Fam111a, Zfp91, Lpxn, Gm44505, Gcnt1, Rfk, Smc5, Glis3, Plpp6, Spata6l, Uhrf2, Rnls, Zfyve27, Entpd7, Armh3, 4930505N22Rik, Nfkb2, Taf5, ENSMUSG00000092966, Itprip, Acsl5, Fhip2a, B230217O12Rik, Pdzd8,
Grk5, Camk1d, Taf3, ENSMUSG00000103570, Pfkfb3, Psd4, Anapc2, Ssna1, Man1b1, Uap1l1, Traf2, Edf1, Gm13563, Vav2, Mrps2, Odf2, Set, Pkn3, Nup188, Dolk, Tor1a, Lrsam1, Rpl12, Zbtb34, Zbtb43,
Mapkap1, Cntrl, Gm35202, Pdcl, Zeb2, Orc4, Mbd5, Psmd14, Gm13565, Dync1i2, Hnrnpa3, Gm24574, Ube2e3, Calcrl, Zdhhc5, Psmc3, Gm13778, Pex16, Prdm11, Traf6, Prr5l, Caprin1, Rcn1, Eif2ak4, Bloc1s6,
Bloc1s6os, Atp8b4, Blvra, Ncaph, Dusp2, Morrbid, Crnkl1, Cfap61, Cdk5rap1, Ggt7, Uqcc1, Blcap, Kcnb1, 1110018N20Rik, Stx16, Gnas, Rtel1, Prpf6, Mir3092, Skil, Cetn4, Bbs12, Gm43439, Afg2a, Nudt6,
Plk4, Cog6, Commd2, Tsc22d2, Mfsd1, Nmd3, Etv3, Mrpl24, 1700113A16Rik, Slc25a44, Lmna, Ubqln4, Lamtor2, Slc50a1, Flad1, Crtc2, Dennd4b, Chd1l, Gm43075, Hipk1, Rsbn1, Lrig2, ENSMUSG00000105659, Ampd2, Gm12500,
Eeig2, Prmt6, Slc72a1, Elovl6, Gm35986, Adh5, Dnajb4, Fubp1, Nsmaf, Plekhf2, Wwp1, Rngtt, Gm11934, Stoml2, Zcchc7, Zbtb5, Trmt10b, Dcaf10, Anp32b, Wdr31, Tlr4, Pgm1, Jak1, Oma1, Efcab14,
Lrrc41, Uqcrh, Dynlt4, Yars1, S100pbp, Epb41, Phactr4, Stx12, Gm13033, Fgr, Nudc, Pnrc2, Mul1, Sdhb, Fbxo42, Tardbp, Cenps, Pgd, Wrap73, Acap3, Pusl1, Dbf4, Slc25a40, Gm37153, Crot,
ENSMUSG00000099209, Phtf2, Tmem60, 2900005J15Rik, Xrcc2, Cenpa, Agbl5, Gm43809, Yes1, Pisd, Maea, Tmem129, Tacc3, Poln, Haus3, Rnf4, Rgs12, Tada2b, Cfap184, Gm42555, Lcorl, ENSMUSG00000105459, Anapc4, Smim20, Smim14,
Gm43552, ENSMUSG00000107195, Tec, Rest, Ccng2, Wdfy3, ENSMUSG00000106492, Pkd2, Idua, 2900026A02Rik, Bicdl1, Cit, Gm13842, Suds3, ENSMUSG00000086047, Fbxw8, Acad10, Brap, Ppp1cc, Chchd2, Sbds, Tyw1, Ywhag, Mir8116, Ufsp1,
Mospd3, ENSMUSG00000105408, Gpr146, Zfand2a, Psmg3, Gm26938, Spdye4b, Rbak, ENSMUSG00000097287, Ccz1, ENSMUSG00000093856, Tecpr1, Gm43267, Gtf3a, Polr1d, D5Ertd605e, Hsph1, Tes, Gm15473, Lsm8, ENSMUSG00000106874, Agbl3, Stmp1, Trim24, Mrps33,
Cul1, ENSMUSG00000052241, Gimap1, Gm28053, Hnrnpa2b1, Aup1, Htra2, Tet3, Nagk, Spr, Aak1, 2610306M01Rik, Brpf1, Gm43935, Tamm41, Tmcc1, Marchf8, Gm44957, Dcp1b, Phc1, Necap1, Atn1, Gm45234, ENSMUSG00000101191, 2310001H17Rik,
Etv6, Tm7sf3, Myadm, U2af2, Gm45133, Zfp606, Kptn, Gm44698, Gemin7, Gm16174, Psmc4, Plekhg2, Gmfg, Zfp383, Zfp14, 1700020L13Rik, Wdr62, Hcst, Nfkbid, Zfp619, Zfp141, Josd2, Tbc1d17, Med25, Cyth2,
Gm45444, Grin2d, Cyfip1, Nipa2, ENSMUSG00000087178, Herc2, Gm34121, Klf13, Mphosph10, Mcee, Selenos, Gm45081, Lrrc28, Akap13, Gm45206, Picalm, 2310010J17Rik, Map6, Rnf169, Ppme1, C2cd3, Anapc15, Numa1, Arfip2, ENSMUSG00000089847,
Gm45799, Rrp8, Ilk, Akip1, Ipo7, Psma1, Itpripl2, Polr3e, Sh2b1, Cln3, Pagr1a, Pagr1b, Zfp771, Zfp747, Prr14, Phkg2, Gm28198, Zfp629, Armc5, Tial1, Gm32816, Bub3, Abraxas2, Uros, Bccip,
Tmem80, Deaf1, Dhcr7, Stxbp2, Erich1, ENSMUSG00000074461, Slc25a15, 1810012K16Rik, ENSMUSG00000087981, Mtus1, Snx25, Gm15634, Slc25a4, Irf2, Neil3, Spcs3, Fbxo8, Cep44, Upf1, Kxd1, Rpl18a, Myo9b, Haus8, Zfp961, Med26,
Mmaa, ENSMUSG00000097174, Ndufb7, Asf1b, Gm10644, Gm26887, Zswim4, Rad23a, Wdr83, Wdr83os, Mylk3, Itfg1, Phkb, Bbs2, Cpne2, Usb1, Zfp319, Csnk2a2, Ripor1, Terf2, Mir7075, Vac14, Exosc6, Mir1957b, Znrf1,
Cotl1, Cdt1, Vps9d1, Zfp276, Spire2, Arv1, Ttc13, Egln1, Map10, Birc3, Cep57, Fam76b, Fbxl12, Ubl5, Acp5, Zfp202, Tbcel, Hyou1, ENSMUSG00000111088, Rps25, Trappc4, Ddx6, Sdhd, Timm8b, Zc3h12c,
Adpgk, Fem1b, Snapc5, Gm48855, Ints14, Parp16, Mindy2, Gm44503, Dnaaf4, Mapk6, 4933433G15Rik, Plscr1, U2surp, Gm28424, Atp2c1, Tex264, ENSMUSG00000102300, Hyal2, Rbm6, Rhoa, Tcta, Gpx1, Celsr3, Shisa5, Trex1,
Lrrfip2, Cmc1, Gm17399, Wdr48, Gm2449, 5830454E08Rik, Ppp2r3d, Nkap, Utp14a, Fmr1, ENSMUSG00000098736, F8a, Msn, Kdm5c, Sox17, Gm37587, Atp6v1h, Mybl1, Tcf24, Cops5, Cspp1, Ly96, Kcnq5, Ogfrl1, Arhgef4,
Smim39, Cox5b, Uxs1, Gm31812, 1700066M21Rik, 4930558J18Rik, Maip1, Tyw5, Aox1, Orc2, Gm15834, Klf7, Atic, ENSMUSG00000093956, Xrcc5, Itm2c, Nucleolin, ENSMUSG00000073627, Inpp5d, Hes6, Mterf4, Gm28535, Hdlbp, Epb41l5, F730311O21Rik,
Lax1, Btg2, Ptpn7, 2810414N06Rik, Edem3, Gm9530, Xpr1, Fam20b, Cop1, Suco, Gm6345, Dusp12, Gm26620, Dedd, Igsf8, Lin9, Cnih3, Smyd2, Ppp2r5a, Lpgat1, Utp25, Traf3ip3, Cr1l, Akap12, Nup43,
4930598N05Rik, Adgb, Heca, Gm40614, Epb41l2, Rwdd1, Slc60a2b, ENSMUSG00000097890, Ascc3, Gopc, Lims1, Prf1, Sar1a, ENSMUSG00000112581, Hk1, Hk1os, Vps26a, Herc4, Ctnna3, Gm31763, Zwint, Prmt2, Pcnt, Kiss1r, R3hdm4,
Arid3a, Gamt, Dazap1, Abhd17a, Gm29093, Slc39a3, Cactin, Nup37, Parpbp, Washc3, Utp20, Cfap54, Cep83, Cep83os, Eea1, Cep290, Tmtc3, Frs2, Myl6, Gm29585, Rpl41, Pa2g4, Ogdh, Pno1, Dnaaf10,
Sertad2, B3gnt2, Ubtd2, Dock2, Sqstm1, Irf1, Galnt10, Gm12258, Zkscan17, 4933439C10Rik, Dhrs7b, Specc1, Elac2, Mpdu1, Mir1934, Polr2a, Eif5a, Camta2, C1qbp, Med31, 4930563E22Rik, Ube2g1, Ankfy1, Zzef1, Cyb5d2,
P2rx1, Srr, Smg6, Myo18a, Evi2b, ENSMUSG00000070354, Evi2a, Zfp207, Synrg, Aatf, Brip1, Brip1os, Smg8, Supt4a, ENSMUSG00000084796, Mks1, Srsf1, Gm11508, Mmd, Mrpl27, Eme1, Dlx4, Spop, Abi3, Gngt2,
ENSMUSG00000085578, 4833417C18Rik, Socs7, B230217C12Rik, Gm22059, Wipf2, Naglu, Tmub2, Eftud2, Dnaaf19, Kif18b, Milr1, Nol11, Slc39a11, Nat9, Slc38a12, Fdxr, Sphk1, Chmp6, Baiap2, Gm11767, Actg1, Mir6935, 0610009L18Rik, Hgs,
Arl16, Wdr35, Rdh14, Iah1, Taf1b, Rrm2, Dld, Bcap29, Hbp1, Etv1, Ifrd1, Gm7008, Mir1938, ENSMUSG00000064663, Gm22973, Pnn, Mis18bp1, Arf6, ENSMUSG00000052673, Sos2, Sav1, Ppm1a, Prkch, Zbtb1, Zbtb25,
Vti1b, Dcaf5, Riox1, Gm26571, Mideas, Fcf1, Arel1, Ylpm1, Tmed10, Gm47819, Fos, Adck1, Gm5655, Ptpn21, Nrde2, Rin3, Wars1, Wdr25, Eif5, Gm48248, Trmt61a, ENSMUSG00000053499, Heatr1, Elmo1, Nkapl,
C230035I16Rik, H3c7, Mrs2, Cdkal1, Serpinb6b, Fars2, Lyrm4, ENSMUSG00000100022, Rreb1, Snrnp48, Spin1, Sfxn1, Uimc1, Zfp346, Grk6, B4galt7, Idnk, Gm48295, Ubqln1, Ctla2b, Gm49392, Gm47602, Zfp369, Rsl1, Fastkd3,
Mtrr, Mctp1, Atg10, Homer1, ENSMUSG00000113631, F2rl2, Tnpo1, Nln, Sgtb, Oxsm, Gm47794, Nr1d2, Anxa7, Arhgef3, Gm49616, Glt8d1, Spcs1, Pbrm1, Gnl3, Samd4, Naa30, Lrp10, ENSMUSG00000115767, Bcl2l2, Gm20521,
Carmil3, Mphosph8, Btf3-ps18, Eef1akmt1, 1700039M10Rik, Zdhhc20, Mtmr6, Dleu2, ENSMUSG00000102151, Rcbtb2, Gm30246, Uchl3, Obi1, Mtmr12, Ropn1l, Gm49208, Stk3, Atp6v1c1, Trps1, Mir1907, Zhx2, Derl1, Atad2, Asap1, ENSMUSG00000093387,
Hgh1, Fbxl6, Slc52a2, Zfp251, Myh9, Gm22107, Eif3l, Gm16575, Rangap1, Desi1, Serhl, Parvg, Siral2, Alg10, Mir7648, Twf1, Slc38a1, Ddx23, Lmbr1l, Tuba1a, Gm49450, 4930578M01Rik, Dip2b, Cbx5, Dnaja3,
Hmox2, Anks3, Dnaaf8, Alg1, Eef2kmt, Mettl22, Clec16a, Litaf, Yars2, Lztr1, Ranbp1, Trmt2a, Alg3, Eef1akmt4, Eef1ece2, Vps8, Senp2, Ccdc50, Dynlt2b, Osbpl11, Ccdc14, Hcls1, Lrrc58, Arhgap31, Spice1,
Nfkbiz, Tfg, Arl13b, Samsn1, Gm49704, Sod1, Chaf1b, Tmem242, Agpat4, Gm5165, Zfp51, Gm49691, Zfp995, Gm7072, Zfp946, Amdhd2, Atp6v0c, Pgap6, Fam234a, Ggnbp1, Bak1, Rps10, ENSMUSG00000087387, Gm49804, Taf11,
Anks1, Mtch1, Gm26885, Slc37a1, ENSMUSG00000118295, Pdxk-ps, Cyp4f16, Kifc1, Slc39a7, Rxrb, Gm20427, Lsm2, ENSMUSG00000073415, Vars1, H2-T22, Gm6034, Nfkbie, Slc35b2, Hsp90ab1, Mad2l1bp, Cul7, Rrp36, Mea1, Klhdc3, Satb1,
Kat2b, Pot1b, Zfp119b, Uhrf1, Mllt1, Dennd1c, Ppp4r1, Thada, Ppm1b, 1110020A21Rik, Srbd1, Socs5, Msh2, Mtpap, Wac, ENSMUSG00000117505, Mib1, Mocos, Egr1, Ctnna1, Wdr55, Arap3, Csnk1a1, Nars1, Mbd1,
Atp5f1a, Epg5, Nfatc1, 1810055G02Rik, Gm36608, ENSMUSG00000024869, Nudt8, 4833408A19Rik, Ccs, Ccdc87, Scyl1, Arl2, Cdc42bpg, Sf1, ENSMUSG00000079467, Fkbp2, Spindoc, ENSMUSG00000099923, Eml3, Rom1, Eef1g, Patl1, 2410080I02Rik, Plgrkt, Ermp1,
Pcgf5, Cpeb3, Marchf5, Kif11, ENSMUSG00000069554, Cep55, Slc35g1, Pdlim1, Sorbs1, Mrpl43, Twnk, Oga, Gpam, ENSMUSG00000118099, Dclre1a, Nhlrc2, Rab11fip2, ENSMUSG00000091378, Frmd4a, Echdc3, ENSMUSG00000086340, Mir7655, Bmi1, Mrpl41, Tubb4b,
Tprn, Ubac1, Inpp5e, Med22, Rpl7a, Gm23969, Rexo4, Cacfd1, Sptan1, Uck1, Ptges2, Pbx3, Gapvd1, Hspa5, Rabgap1, Phospho2, Cfap210, Wipf1, Plekha3, Sestd1, Itprid2, Ube2l6, Slc43a1, Acp2, ENSMUSG00000086206,
Ddb2, Ambra1, Accs, Cd44, Aqr, Srp14, Plcb2, Inafm2, Rtf1, Cops2, Ciao1, Tmem127, AI847159, Stk35, Ap5s1, Kif16b, Kat14, Pet117, Zfp133-ps, Rbbp9, Gins1, Asxl1, 2500004C02Rik, Cbfa2t2, Dynlrb1,
Edem2, Cep250, Spag4, Norad, Zhx3, Srsf6, Tomm34, Snx21, Cd40, ENSMUSG00000085274, Prex1, Rae1, ENSMUSG00000087442, Prelid3b, Psma7, Ss18l1, Zfp512b, Gyg1, Ect2, 1700125G22Rik, Rpl22l1, ENSMUSG00000103827, Prkci, Mfn1, Acad9,
Zfp267, Supt20, Gmps, Lekr1, Lxn, Kpna4, Gask1b, ENSMUSG00000102191, Fbxw7, ENSMUSG00000106508, Sh2d2a, Nes, Mir1905, Rusc1, Scamp3, Gba1, Dpm3, Efna4, ENSMUSG00000097004, Adam15, Slc39a1, Ilf2, Vps72, Tars2, ENSMUSG00000087610,
Ttf2, Atp1a1, Dclre1b, Ap4b1, Gm43064, Lamtor5, Psma5, ENSMUSG00000085102, Stxbp3, Usp53, Mettl14, Ostc, Pkn2, Gm43646, 9530052C20Rik, Sh3glb1, Rab2a, Virma, Pdp1, 1700123M08Rik, Otud6b, Aco1, Smu1, Tesk1, Melk,
1700055D18Rik, Xpa, Col15a1, Susd1, Alad, Whrn, Usp24, Magoh, Scp2, Tut4, Rad54l, Mast2, Prdx1, Kif2c, Dmap1, Ipo13, Scmh1, Exo5, Zmpste24, Trit1, Macf1, Mycbp, Eva1b, Ak2, Txlna,
Pef1, Xkr8, Slc9a1, Mir5122, Mtfr1l, Tmem50a, Zfp46, Usp48, Hp1bp3, ENSMUSG00000087943, ENSMUSG00000092909, Gm52956, Atp13a2, Spen, Ubiad1, Lzic, Nmnat1, Eno1, Dnajc11, Plekhg5, Acot7, Kcnab2, Faap20, Nadk, Sdf4,
B3galt6, Gm16008, Pmpcb, 5031425E22Rik, Nos3, Slc4a2, Abcf2, Rheb, Slc4a1ap, Supt7l, Depdc5, Ctbp1, Slc75a1, Acox3, D5Ertd579e, Man2b2, Cpeb2, Lap3, Med28, Ccdc18, Tmed5, Tmem175, Gak, Pus1, Usp30,
Kctd10, Ube3b, Ddx54, Rita1, Vps29, Rad9b, Gm15747, Gm43661, Sbno1, ENSMUSG00000099144, Atp6v0a2, Dhx37, Gm43752, Nipsnap2, Ap1s1, Pop7, 9130604C24Rik, C130050O18Rik, Iqce, Brat1, Kdelr2, Gm20635, Daglb, Arpc1a, Zkscan5,
Rnf6, Rpl21, 8430423G03Rik, Capza2, St7, Lncpint, Krabd3, Gm16630, Gimap6, Cbx3, Krcc1, Mir8112, Chmp3, ENSMUSG00000107406, Vamp8, Capg, Kcmf1, Dctn1, Bola3, Gfpt1, Arhgap25, Aplf, E230015B07Rik, Copg1, Eefsec,
ENSMUSG00000107561, Tpra1, Xpc, Lsm3, Gm45217, Kbtbd8, ENSMUSG00000085413, Arl8b, Edem1, Hrh1, Mkrn2, Adipor2, C3ar1, Pex5, Usp5, Cdca3, Ltbr, Parp11, Tspan9, Foxm1, Rhno1, Gm47861, Crebl2, Gpr19, 2810454H06Rik,
Strap, Itpr2, Klhl42, Ube2m, Meis3, Inafm1, Calm3, Mill2, Tomm40, Arhgef1, Pou2f2, Megf8, Egln2, Rab4b, Snrpa, Actmap, Fbl, ENSMUSG00000109015, Zfp36, Map4k1, Eif3k, Rasgrp4, Yif1b, Zfp790, E130208F15Rik,
Rbm42, Hpn, Uri1, Zfp939, ENSMUSG00000046372, 2610021A01Rik, Fuz, Rras, Gm45713, Flt3l, Pih1d1, Aldh16a1, Gys1, Ruvbl2, Bax, Bcat2, Dbp, Ldha, Chaserr, ENSMUSG00000087896, Ap3s2, ENSMUSG00000097699, Sema4b, Gm44899, Hikeshi,
Gm44860, Ccdc90b, Clns1a, Rsf1os2, Arrb1, Lrrc51, Rhog, Eif3f, Copb1, Ccp110, Vps35l, ENSMUSG00000108979, Slc68a2, Cdr2, Rabep2, Apobr, Aldoa, Kctd13, Zfp764l1, Fus, Fgfr2, Fam53b, Zfp511, Tubgcp2, Gm45785,
Tollip, Tspan32, Nap1l4, Gm14376, Pnpla6, Map2k7, Gm49320, Abhd13, Tubgcp3, 4931415C17Rik, Mcph1, Gm10060, Atp7b, Alg11, Thsd1, ENSMUSG00000110148, Plekha2, Saraf, Eri1, Gm45479, Hmgb2, Tma16, Psd3, Homer3, Cope,
Ddx49, Pde4c, Plvap, Mvb12a, Colgalt1, Jak3, Zfp709, Zfp882, Yju2b, Junb, Nup93, Cmtm3, Exoc3l, Pard6a, Acd, Thap11, Nutf2, ENSMUSG00000110586, Sntb2, Zfp612, Mlkl, Zfp1, Cfdp1, Adat1, Cmc2,
Cenpn, 1700030J22Rik, Aprt, Tcf25, ENSMUSG00000110498, Gm45746, Tmem123, Bkgd, Taf1d, S1pr2, Pde4a, Zfp653, Gm16845, Gm49318, Ecsit, Nfrkb, St3gal4, Tirap, Gm16096, Hspa8, Ube4a, Ppp2r1b, Man2c1, Man2c1os, Ppcdc,
Csk, Aagab, Iqch, ENSMUSG00000095738, Lactb, Rora, Tcf12, Eef1a1, Rwdd2a, Pgm3, Cyb5r4, ENSMUSG00000102097, Dbr1, Mrpl3, Pik3r4, Gpr62, Tmem115, Nprl2, Cyb561d2, Gm37401, Slc25a20, Ip6k2, Uqcrc1, Map4, Smarcc1,
Setd2, Clasp2, Glb1, Tmppe, Dlec1, Ano10, Zfp105, 1110059G10Rik, Kif15, Sacm1l, Stag2, Rap2c, Tafazzin, Dnase1l1, F8, Fundc2, Vbp1, Klhl15, Rps4x, Chm, Morf4l2, Psmd10, Atg4a, Gnl3l, Ribc1,
Smc1a, Rps6ka3, Gm15261, Mrpl15, ENSMUSG00000104025, Eya1, Gm28095, Smap1, Sdhaf4, ENSMUSG00000102495, Ptpn18, ENSMUSG00000100280, Kansl3, Cnnm4, Lipt1, Rpl31, Tbc1d8, ENSMUSG00000041878, Gm37242, Inpp1, Asnsd1, Gm28551, Asdurf, Ccdc150, Plcl1,
Kctd18, Cflar, Nrp2, Zfand2b, Wdfy1, ENSMUSG00000104497, Cab39, Ndufa10, Septin2, Sept2, Gm28536, Pam, Bcl2, Ralb, Ccdc93, Mapkapk2, Slc41a1, Ube2t, Nav1, Phlda3, Gm28556, Swt1, Trmt1l, Mr1, Soat1,
Tor3a, 4930523C07Rik, ENSMUSG00000104111, Rabgap1l, Cenpl, Dars2, Vamp4, Kifap3, Ly9, Dcaf8, Itpkb, ENSMUSG00000055676, Gm38293, Gm5533, Dusp10, 1700056E22Rik, Gm37800, D730003I15Rik, Hhat, Hsd11b1, Plekhg1, Mtrf1l, Epm2a, B230208H11Rik, Abracl,
Ccdc28a, ENSMUSG00000096977, Gm48189, Dse, Tspyl1, Traf3ip2, Gm16364, Mical1, Mtres1, Qrsl1, Rtn4ip1, Gm47580, Mcm9, LOC100504180, Gm48074, Ube2d1, ENSMUSG00000112021, Arhgap45, Midn, Uqcr11, Sf3a2, Plekhj1, Eef2, Tle6, ENSMUSG00000112110,
Uqcc6, Tdg, Gnptab, Ikbip, Apaf1, Slc25a3, Elk3, Amdhd1, Ccdc38, Gm34574, Rlig1, Yeats4, Gm48772, Irak3, ENSMUSG00000111926, Kics2, Usp15, ENSMUSG00000099088, Gm4129, Ctdsp2, Mettl1, Eef1akmt3, Tspan31, A730063M14Rik, B4galnt1,
Arhgef25, ENSMUSG00000040195, ENSMUSG00000087163, Coq10a, Esyt1, Bloc1s1, Morc2a, Tug1, 4921536K21Rik, Dusp18, Ascc2, Nf2, Aftph, Peli1, Ugp2, Rel, Papolg, ENSMUSG00000084769, Fancl, Vrk2, ENSMUSG00000068314, Stk10, Slu7, Tbc1d9b, Gm12195,
Ltc4s, Maml1, Canx, Hnrnpab, Sar1b, Ppp2ca, ENSMUSG00000093006, Aff4, Septin8, Mir7671, Tnip1, Ccdc69, Slc36a1os, Mrpl22, 2310033P09Rik, ENSMUSG00000072898, Flcn, ENSMUSG00000087249, Pemt, 4930412M03Rik, ENSMUSG00000098349, Mief2, Mir5100, Ctc1, Aurkb,
Cntrob, Trappc1, Chd3, Eif4a1, Tnfsfm13, Tnfsf12, Kctd11, Gps2, Ctdnep1, Elp5, ENSMUSG00000105100, Derl2, Mis12, Mybbp1a, Spns3, Tax1bp3, Emc6, Wdr81, Prpf8, Myo1c, Abr, Dhrs13, Dhrs13os, Nek8, Tlcd1,
Pigs, Unc119, Mir193a, Atad5, Rffl, Slfn5, ENSMUSG00000095969, Cox11, Stxbp4, Utp18, Mbtd1, Nme2, Kat7, Gm11520, Phb1, Gm11534, Cdk5rap3, D030028A08Rik, Gm11532, Cdk12, Stard3, 1700003D09Rik, Med24, Smarce1, Hap1,
Acly, Rab5c, Coa3, Cntd1, Becn1, Dusp3, Cfap97d1, Tmem101, Hrob, Atxn7l3, Slc25a39, Hexim2, Fmnl1, Spata32, Cdc27, Myl4, Mettl2, Map3k3, Smurf2, ENSMUSG00000099125, Cep112, Cog1, Cdc42ep4, Cd300lf, Tsen54,
Wbp2, Trim65, Tmc8, Cyth1, Cbx8, Pcyt2, Hs1bp3, Ttc32, Asap2, ENSMUSG00000113669, Rnaseh1, Dus4l, Cog5, Atxn7l1, 1700031P21Rik, Baz1a, Sec23a, Fbxo33, Klhdc1, Vcpkmt, Atl1, Map4k5, Frmd6, ENSMUSG00000113900, Rhoj,
Numb, Rnf113a2, Ift43, Irf2bpl, Tmed8, Samd15, Tshr, Cep128, Calm1, Itpk1, Ppp2r5c, Gm19605, Tmem179, Brf1, 9230104M06Rik, Ighv8-6, Psma2, Mrpl32, Zkscan4, Abt1, H4c8, Gm11335, Cmah, ENSMUSG00000084788, F13a1,
ENSMUSG00000100760, Gcnt2, Nedd9, ENSMUSG00000114585, Tbc1d7, Mylip, Gm47460, Tpmt, Kdm1b, Rnf144b, Cenpp, Nol8, 4833439L19Rik, Cltb, B230219D22Rik, Txndc15, Pcbd2, Ctla2a, Gm49391, ENSMUSG00000076246, Zfp935, Zfp367, Gm47513, Cdc14b, 1810034E14Rik,
Zfp457, Zfp58, Zfp87, Gm26965, Lpcat1, ENSMUSG00000112964, Arsk, Skic3, Slf1, 2210408I21Rik, Cetn3, ENSMUSG00000097793, Rps23, Mast4, ENSMUSG00000064455, Gm16416, Ppwd1, Cenpk, Gpbp1, Paip1, Zbtb35, Atxn7, Ube2e1, Pofut4, Ap3m1,
Adk, Gm26660, Hesx1, Actr8, Tkt, Capn7, Hacl1, Btd, Gm49387, Wdfy4, Ghitm, Psmc6, ENSMUSG00000115410, Wdhd1, Socs4, Gm49150, Hnrnpc, Haus4, Psmb5, Ppp1r3e, Tm9sf1, Gm49747, Parp4, Cpap, Sacs,
Zfp395, Nuggc, Kctd9, Cdca2, Dock5, Gm49293, Gtf2f2, Mir5130, Kctd12, Tgds, Uggt2, Gm16835, Farp1, Fbxo4, Marchf6, Laptm4b, Polr2k, Pabpc1, Oxr1, Utp23, Mtbp, Mrpl13, Rnf139, Gm49356, Trib1,
Gm19510, ENSMUSG00000097493, Gpaa1, Tonsl, Rac2, Gm36738, Sh3bp1, Triobp, Rpl3, ENSMUSG00000105167, Enthd1, A430088P11Rik, Slc25a17, Rbx1, Gm49476, Pmm1, Ppara, Cdpf1, Zbed4, Chkb, ENSMUSG00000079242, Gm44502, Amigo2, Hdac7, Tmem106c,
Gm16537, Smagp, Bin2, Cela1, Galnt6, Soat2, Itgb7, Espl1, Gm49479, Pfdn5, Prr13, Pcbp2, Nckap1l, Socs1, Ntan1, ENSMUSG00000099314, Mpv17l, Pdxdc1, Marf1, Spag6l, Ppm1f, Sdf2l1, Slc25a1, Comt, Txnrd2,
Klhl24, Gm15651, St6gal1, Senp5, Kpna1, ENSMUSG00000086324, Eaf2, Polq, Gtpbp8, Plcxd2, ENSMUSG00000087066, Nxpe3, Pcnp, Zfp654, Cggbp1, Ifnar2, Dop1b, Erg, Mpc1, T2, Prdm9, Rgmb, Gm50433, Zfp983, ENSMUSG00000117070,
Zfp760, Zfp947, Zfp944, Zfp758, ENSMUSG00000098164, Tnfrsf12a, Pdpk1, Ccnf, Msrb1, Wdr24, Jmjd8, Rab40c, Cuta, Itpr3, Fance, ENSMUSG00000117575, Brd4, Gm26549, Zfp871, ENSMUSG00000091968, Cyp4f41-ps, Zfp472, B3galt4, Ring1, Mir219a-1

Transcription factor: Fli1 (Fli1 proto-oncogene, ETS transcription factor)
